Organism: Mus musculus
Source: miEAA, GO Annotations indirect mature

microRNAs (21):
mmu-let-7b-5p, mmu-miR-129-5p, mmu-miR-149-5p, mmu-miR-15a-5p, mmu-miR-1897-5p, mmu-miR-199a-3p, mmu-miR-199a-5p, mmu-miR-223-3p, mmu-miR-26a-5p, mmu-miR-324-3p, mmu-miR-34b-5p, mmu-miR-362-5p, mmu-miR-425-5p, mmu-miR-466d-5p, mmu-miR-466i-5p, mmu-miR-466k, mmu-miR-466l-5p, mmu-miR-5124a, mmu-miR-541-5p, mmu-miR-876-5p, mmu-miR-9-5p

microRNA set: regulation of cation channel activity (GO:2001257)
